Organism: Homo sapiens
Source: Human Phenotype Ontology gene annotations

Genes with this phenotype in their diseases (14):
- B9D1 (B9 domain containing 1): Meckel syndrome, type 9 (OMIM:614209, 1/1)
- BMPER (BMP binding endothelial regulator): diaphanospondylodysostosis (OMIM:608022, 2/3)
- CHUK (component of inhibitor of nuclear factor kappa B kinase complex): cocoon syndrome (OMIM:613630, 2/2)
- COG8 (component of oligomeric golgi complex 8): COG8-congenital disorder of glycosylation (OMIM:611182, 1/1)
- DMRT2 (doublesex and mab-3 related transcription factor 2): spondylocostal dysostosis 7 (OMIM:621523, 1/1)
- DST (dystonin): lethal congenital contracture syndrome 12 (OMIM:621511, 2/2)
- FGFR3 (fibroblast growth factor receptor 3): thanatophoric dysplasia type 2 (OMIM:187601, 1/5)
- FLNA (filamin A): Melnick-Needles syndrome (OMIM:309350, 1/1)
- KMT2D (lysine methyltransferase 2D): choanal atresia-athelia-hypothyroidism-delayed puberty-short stature syndrome (OMIM:620186, 1/9)
- PLXND1 (plexin D1): congenital heart defects, multiple types, 9 (OMIM:620294, 1/3)
- RAB34 (RAB34, member RAS oncogene family): orofaciodigital syndrome 20 (OMIM:620718, 1/1)
- TBXT (T-box transcription factor T): sacral agenesis-abnormal ossification of the vertebral bodies-persistent notochordal canal syndrome (OMIM:615709, 1/3)
- TXNDC15 (thioredoxin domain containing 15): meckel syndrome 14 (OMIM:619879, 1/1)
- ZSWIM6 (zinc finger SWIM-type containing 6): acromelic frontonasal dysostosis (OMIM:603671, 1/1)

Phenotype: Late first trimester onset
This term refers to a phenotypic feature that was first observed prior to birth in the first trimester during the early fetal period, which is defined as 11 0/7 to 13 6/7 weeks of gestation (inclusive).
Identifier: HP:0034199
Synonyms: Early fetal onset; Early foetal onset
Parent terms: is a Fetal onset
